GOBP_REGULATION_OF_KIDNEY_DEVELOPMENT
Homo sapiens, MSigDB 2026.2.Hs, GO biological process

regulation of kidney development

Exact source: GO:0090183

Members (31):
ADIPOQ, AGT, AGTR2, BASP1, BMP4, EZH2, FOXD1, GATA3, GDNF, GREM1, HOXB7, LGR4, LHX1, MAGED1, MYC, NOG, OSR1, PAX2, PPP3CA, RET, SIX1, SIX2, SIX4, SMO, SOX8,
SOX9, STAT1, TACSTD2, TGFB1, VEGFA, WT1
